GO term: protein localization to tricellular tight junction
Species: Canis lupus familiaris
Database: Gene Ontology annotations
Description: A process in which a protein is transported to, or maintained in, a location within a tricellular tight junction.
Identifier: GO:0061833
Parent terms: is a protein localization to cell-cell junction
Aspect: biological process
Evidence codes: IEA electronic annotation

Genes annotated directly (2):
- ILDR1 (immunoglobulin like domain containing receptor 1): involved in, IEA
- LSR (lipolysis stimulated lipoprotein receptor): involved in, IEA
